# UPF1 K562

Organism: Homo sapiens
Source: ENCODE eCLIP, as collected in the RBP Gene Set Collection v1.0
Content: genes whose RNA carries reproducible eCLIP peaks of the protein in the named cell line

Bound RNAs (2984):
URM1, RBM33, MTHFR, PREPL, ARHGAP19, ITGB3, KDM4B, GFI1B, PHF13, RIC8A, COLGALT2, CSNK1G2, DOLPP1, ELOVL1, SLC16A1, SHMT2, PPP2R5E, ZNRD2, SLC6A9, ZMAT2, SPC24, MAP3K5, WDR12, RANBP3, PLPBP,
PPP2R5C, YWHAB, CADM4, CASS4, NUMB, PYCR2, RNFT2, SLC38A2, CNOT9, RBMX, PTGDR2, NSMF, BPNT1, TTC7A, ICAM1, PRRC2B, ICMT, SMCHD1, EGLN1, ACTMAP, CDIPT, CNNM3, SLC35E1, FTO, STRIP1,
EHD4, SLC25A30, UNK, GPD1L, ZBTB7B, CCDC134, TSR1, MAPK14, SP6, WDR48, OGFOD2, ESRRB, SYCE1L, NCLN, SEC22B, RCC1L, MTMR4, URGCP-MRPS24, SLC7A8, RRP8, INSIG1, LRSAM1, MPDU1, IGF2R, LDLR,
GNS, KANSL1, NELFB, BSDC1, PPP4R3B, B3GAT3, TIPRL, TNK2, TCF20, CEP20, PTPN12, RAPGEF1, SLC36A1, RPL7L1, KAZN, PGAP6, PDP2, AKIRIN2, MAP1A, VAPB, NSUN4, RPS26P19, ZNF626, NCBP1, TMEM14C,
COPS2, HOMEZ, ZNF542P, TOM1L2, ATP1A1, ZNF655, FBRS, MFSD12, ATG4D, SF3A3, CBFA2T3, SOD2, VMA22, MBOAT7, RELT, GNAI2, RMND5B, ALDH9A1, PPT2, ST6GAL1, KIFC1, CYP51A1, ZNF707, PGAM5, LETMD1,
GATD3, ATG16L1, MMACHC, SNAP23, JPT1, GINS4, SERINC3, WDR73, PPP1R16B, H3-3B, MRPS18B, SAR1A, ZNF445, UBP1, FANCC, UBXN7, QKI, IMMT, CD59, LMNB2, OGFOD3, MKNK2, CORO7-PAM16, LZTR1, PRKRIP1,
GRK2, SP1, LAPTM4A, H2AZ2, FECH, NIPAL3, BAHD1, SH2B1, CAPN1, ST3GAL3, AZIN1, CLPX, RTF2, CASP9, LIMK2, ZNF664, NEU3, LRRC8A, LEMD2, NAV1, CREB3L2, SMPD4BP, EIF4B, GATC, DPP9,
H2BC11, RGS19, LTB4R2, CTNNB1, SVIL-AS1, PPP1R11, PDCL, SLC35B4, USB1, SLC12A6, NDRG2, DDX6, SURF6, STX16, RNF44, N4BP1, ATF5, TTLL12, SLC39A14, VWA1, KCNJ14, STIM1, VCP, TRIM25, BCL2L1,
NAGA, CHMP1B, CORO7, WDTC1, SUN1, HMG20A, TBC1D5, GALM, MACO1, ARMC7, NECAP2, R3HDM4, NCALD, CMTM3, PIK3R1, SF1, RAC1, WDR1, TRIM56, AKIRIN1, LACTB, KIF18B, RCC2, LNPK, FBXO21,
SURF4, RNF4, ANGEL1, ZNF8-ERVK3-1, CPQ, CYREN, YWHAG, ZNF282, HMG20B, SEPTIN8, CSRNP1, HIP1R, AAGAB, GNL3L, ADAR, BRD2, YARS1, LYZ, AEN, ZNF784, QPRT, DAP, ZNF581, SNPH, HOXB3,
PTPRS, HGH1, MIDEAS, MRPS10, GTPBP1, SRRM2, PTDSS2, SEPSECS, ALDH5A1, RPS6KA1, IL4I1, GP6-AS1, POLDIP3, ANKRD13B, SMYD3, RSL24D1, CBX5, CFAP53, IP6K1, CCNF, TMEM167A, PDCD11, DENR, SBF1, RAD51D,
FLYWCH1, ERAP1, RPE, DDA1, STX3, USP2, FAM8A1, RASSF5, RHOC, ST3GAL4, FAM32A, TMEM170A, MNT, RRBP1, ARHGAP19-SLIT1, DIS3L2, DCAF7, UBL4A, SNHG17, DDAH2, LINC02404, CDK9, DDI2, MAZ, ELL,
ZNF710, DIRAS1, PSTPIP2, VPS4A, EGLN3, XRCC3, BRD3, RAB35, BCL2L2-PABPN1, OSBP, PCCB, GATA2, LINC02976, KLHL24, KIAA2013, SRSF10, IDH3A, USP22, EIF4G1, FOXK2, SIRT2, RFLNB, FBXO44, PARP16, ZNF609,
CSRP1, APAF1, RFC1, TMX4, TM4SF19, HOOK2, NFKBIB, ALDH6A1, CPSF7, TRIM4, UNC5B, PIP4K2B, MRPL12, DAGLB, NCOA4, PACS1, ZFAND3, MSMO1, PPP1R15A, ANAPC13, FOXK1, RNF213, SENP5, APH1A, TRMT2A,
TMEM129, CALR, RNF121, RCOR1, TRAF7, USP12, CIB1, VPS37D, RGP1, ZNF598, CCDC106, KIAA1143, ACTR3, SIL1, CAMKK1, RHBDD3, DHRS13, YWHAZ, ECE1, MAU2, ARVCF, KCTD7, POLDIP2, TOM1, ABHD15-AS1,
DHX34, ZBTB46, AGRN, GSK3B, CCDC137, DDX52, TBL2, ZNF319, ST6GALNAC1, CARM1, RAB5C, NTMT1, FBXL19, SRXN1, RPA2, AVL9, ARHGEF12, ADISSP, NOLC1, PIP5K1A, TCP11L1, UBE2L6, GABARAPL1, NUP98, AP1B1,
NUTF2, ZC3H11A, RAB1B, DSCR8, NFIX, BET1L, COPZ1, EPN2, FBXO10, LRRC61, LRRC47, NAA40, GDI1, RAD54L2, HNRNPUL2-BSCL2, NAP1L4, LTAP1, PRIM1, ZDHHC7, SLC19A1, SYVN1, KIAA0040, RNF185, RNF166, SRPRB,
DNAL4, FSCN1, ZNF74, PKM, ELOB, MAPDA, MAPKAP1, ZNF512B, KLHL21, BBS4, GFER, DNAJB2, WBP1L, SNRNP200, RNF114, EGFL7, MYO1D, POLE, MTPAP, TPGS2, CTBS, ARID3B, YDJC, TGOLN2, GPATCH11,
DCP2, SOX12, KYAT1, C1orf122, AASDHPPT, ADM2, REEP4, AHCYL1, MDM4, RAB31, SPTSSA, RAB3GAP2, TTYH3, ISY1, CDCA5, TMED8, IGF2BP1, MIMS1, PAQR4, RFFL, ZMIZ1, ZFTRAF1, MAP7D1, ABHD18, RNF122,
EFNA3, ERI3, CWF19L1, PDXDC1, KIF13B, RITA1, SLC25A51, PLCXD1, ACTR1A, LINC00963, DLAT, OS9, BCL2L2, YIPF2, REPIN1, BNIP3L, ZDHHC5, ZDHHC4, SLC35A2, WDFY1, AP3S2, FOXP4, MAN2A2, SLC29A1, SLC38A5,
UNC119B, CYB561, MRPL45, ZNF106, HSD3B7, SLC6A8, AGAP1, GSR, VTI1B, DOK1, ZFYVE27, PSEN1, ACBD3, RHOH, DYNC1LI2, WDR77, CDKN2AIP, DEDD2, RAP2B, DPM2, QNG1, DNASE1L1, CTBP1, MAD2L1, RCN3,
CA8, DUSP9, L2HGDH, SMG6, MRTO4, SNAPC3, TOR1AIP2, MED16, GLB1, CD2BP2, FXR2, STK35, NCDN, PRKCSH, RAB27A, KRR1, STAMBP, PRMT2IP, FAM53C, VAV2, TTC19, HCG18, ANK1, GRAMD4, INIP,
SEMA4B, MRM1, TNPO1, KEAP1, CMIP, TMEM201, CCND3, MED10, ARRDC3, SNHG16, VDAC1, C19orf47, CDR2, PHACTR2, C6orf62, H2BC5, PHACTR4, KDELR1, VANGL2, NUDT16, MATK, DRG2, EIF2S1, DNASE1, TOB2,
CPSF2, TXN2, KXD1, ZNF317, TBL1X, LYPLA2, ZNF580, LINC02977, PALM, ARF5, MRPL20-AS1, NDOR1, PIN1, CDC25B, HNRNPU, LZTS2, ESRRA, RUSF1, C5orf22, LRIG2, NTPCR, PSMB2, DMAC2, ZDHHC8, SYNGAP1,
MAPRE3, ATF7-NPFF, PHACTR1, NR1H2, AGO1, AGK, GAB3, ZCCHC24, TOMM5, SH3GLB2, SELENON, BCAT1, TMEM120B, BSG, PRELID2, BCAN-AS2, CALU, RAD9A, GOSR2, GABPB2, TMCO1, SNORC, EML2, PSMD13, POLR1F,
BAD, CCDC125, MED29, GBF1, LCAT, GANAB, CBX2, SYNRG, RAF1, GGA3, HAUS5, SUSD6, HMGCR, PPP1CB, SLC25A44, INHBE, PRPS1, ABL1, TPM4, E2F6, TPD52L2, RDX, DNAJC11, FLOT1, CCDC9,
MYLK3, CDV3, GTPBP4, MIER2, VOPP1, HGS, TXLNA, CBX6, KPNA1, LIMK1, PITX1, NKIRAS2, APLP2, TPM3, CTSB, RNF169, SENP1, PDAP1, RAB40C, ERMP1, STARD4, PPIF, PPP3R1, RAVER1, MKLN1,
RUBCN, ZC3H7B, CHP1, ING4, STON2, ERCC2, TOR4A, TGFBR1, URB1, KNL1, FAM85B, EFCAB3P1, ACADS, MPV17L2, POU2F1, TPMT, SFXN1, TOMM34, CHID1, ZNF28, STAU1, ICAM5, GADD45B, PICALM, TATDN2,
SLC35D1, CDCA4, AMMECR1, SRF, URGCP, UBTF, PTPRF, MGME1, SRP72, CTSC, AAMP, P2RX5-TAX1BP3, TNRC18, ZNF618, ZNF500, BRD8, HIC2, NEK6, MYBL2, PLEKHO2, EGLN2, CDC50A, FBXW8, TMED5, VPS25,
RFWD3, CCDC86, CDK12, RAB3GAP1, TBC1D13, WDR31, PSMD11, RAP1GAP, CLSTN3, GID4, ZNF526, NRIP3, PRKAR1B, CBX1, C19orf25, BAG1, EVI5L, WWOX, SLC44A2, MRAP2, N4BP3, TMEM97, TATDN3, CLEC16A, MLX,
LIMD1, UBE2O, FAM199X, MKRN3, TGIF2-RAB5IF, ATG9A, CYSTM1, IKZF1, GMPS, PLEKHM2, PTPN18, CHD3, CD99, ABHD14B, AQP1, BTBD2, ORC6, CNPY3, CBL, APOBEC3D, PLEKHJ1, XXYLT1, CPTP, SUV39H1, TNPO2,
MRPS2, CHCHD3, IQSEC1, SLC38A1, LPIN1, PSKH1, NUB1, DDIT4, POFUT2, CBX8, POLR2C, HECTD3, MIB1, TMEM167B, TOR1B, THEM6, MYO18A, RAD51, LNPEP, ZNF710-AS1, BRCA1, MGAT1, TSLIG3A, KIF2A, RIT1,
PAK2, RHOA, GPS1, RAPGEF6, CCDC120, RAB3IL1, TFRC, JUN, LHPP, MRPL42, ERCC1, ELOF1, PABIR3, VPS26B, SIDT2, TMEM192, KCNN4, DCAF5, ELAVL1, PAQR7, ANXA11, KRI1, PTP4A1, NRF1, PTGES3L-AARSD1,
PCTP, RCSD1, ARCN1, ATP5MC3, ZNF672, ILRUN, PYGO2, NMT1, CDCA8, SLC25A25, POFUT1, TPST2, TAPBP, IGFBP4, DOT1L, CEP295, CCNYL1, IER3, MRPL28, ABCF1, TBC1D22A, CDC25A, NSF, KAT7, EFHC1,
POLR2K, LASP1, SLC2A1, SNW1, HCG11, RABGAP1L, CDC42, MID1IP1, EDEM3, ENO2, NECTIN2, LINC02878, PAFAH1B1, AFG2A, STARD8, MORN4, GPR68, LPIN2, VPS37C, DMPK, USF1, VAT1, RASA3, MXD4, ACSS2,
DBF4B, FBXO45, CDC42BPA, MXD3, TMBIM6, TBC1D2B, KLHL27, ERLIN2, ACOX1, MGAT4B, NFE2L2, NFIC, USH1G, COQ8A, BST2, GRB10, OGFOD1, GSTCD, ID3, MIR4647, EIF4E2, KANSL3, TNPO3, HS2ST1, GPATCH8,
GPR107, FAM178B, TMEM184B, PAIP2, RAB11FIP4, COX15, STAT5B, RAB11B, MTCL2, SYP, PTGES3, RNF215, FAN1, CCDC71L, PRKAR2A, CDS2, FYRD1, H2AX, RPS19BP1, TMEM250, MRPS23, MZT1, ZDHHC9, AMFR, KANK2,
DHFR, TMEM50A, VGLL4, TSPAN9, C8orf33, TFDP2, CARHSP1, NUCB1, QSER1, CAVIN1, CNOT7, BRF2, TOLLIP, SNRPD3, NOL6, UGGT1, FURIN, PITPNB, CANX, MARK2, RHOV, TRIP13, KCNAB2, CDC23, ZNF850,
TPD52L1, GMPPB, GMEB2, RAB11A, CMTM4, MTCH1, SPEN, ERP29, GOT2, YRDC, TRIM35, TMEM222, CACFD1, TRA2B, SOAT1, BCKDK, GTF2H3, ZNF395, MRPL10, KLHDC10, PFKFB3, LBH, SHPK, SERP1, H1-10,
ARRDC2, NDST1, INTS15, CD24, MRPS16, LGR4, PEBP1, NUDT21, SPRYD3, YEATS2, EZR, PTPRU, HMGXB3, UNC13D, ZKSCAN1, SRP9, THRA, CNTROB, GTPBP2, MKI67, PNRC2, ERFE, U2AF2, ATXN3, ERAL1,
TMC6, SH3BP5L, RTN4, AIRIM, PSMF1, UNC119, ISOC2, EMC10, HDAC3, ZNF250, MRM2, GTF3C1, RRP36, P2RY11, PLCD1, MELTF, NAA15, E2F3, EIF1, ZNF768, POLR1A, ALKBH5, RAI1, PRR15-DT, CXorf38,
ZNF697, UBA2, SF3A1, RRM2, PDIK1L, SSR1, PPP1R37, MLXIPL, SUN2, UQCC1, GNB2, UBR2, MAN2B2, VCL, HEPH, LRPAP1, SAP30BP, NDFIP1, TSEN15, PPP2R1B, SUMF2, INCENP, CHMP7, ARF4, TEX261,
TMOD3, ING5, USP20, ZNF696, PROSER3, ADO, ZKSCAN8, IFT46, AIFM2, IQGAP1, CLPB, PRMT2, SPECC1L-ADORA2A, DTYMK, PIK3IP1, CDC42EP4, SNX19, NOB1, FBXL16, MPZL1, LINC02864, SYK, KDM4A, SLC39A1, NCBP2,
QSOX1, CAPZB, ANKRD13A, PI4KB, COL18A1, C19orf48P, RACGAP1, SERPINH1, SLC25A42, ZCCHC17, MVK, LAMP1, ZNF747, RSKR, PAK4, PACSIN3, GPI, MXD1, PTP4A2, TMEM101, CASP3, SMYD5, PIP4K2A, GADD45A, CANT1,
MTHFSD, NUBP2, EYA3, FASN, STRIP2, NR6A1, PPP5C, TIMM44, METTL2B, ZNF770, SAPCD2, MVD, UPF2, MLST8, SAMD4B, TRAF3, CNIH1, GGA2, TIMM17A, NEU1, DNAJC5, XK, UCK1, AP3D1, ABCE1,
TERF2IP, ISG20L2, FAM241B, CAMKK2, SMIM30, BCL7B, D2HGDH, TMEM209, CD99L2, IL15RA, CHEK1, EIF2B5, F11R, UBAC2, MEF2D, RBM14, ENTR1, UGDH, JUNB, TEAD3, NDUFS1, AMDHD2, AKAP8, PDCD6IP, GLUL,
ASAH2B, WBP2, POLR2M, CDC42EP1, ACP1, TCF3, ARIH1, POLR3A, PDPK1, ZC3HAV1, LSM11, SSBP3, TOP2A, LARP4B, MCU, VTI1A, TMT1A, THAP7, ABHD4, LIN28B, GRAP2, POLR2D, COA7, LSM4, IMP4,
ASPNAT, ZCCHC7, ARAP1, GLUD1, LMNB1, NUP210, PSPN, RLIM, COMT, CCAR2, MAPK8IP3, GRINA, ORMDL3, PFKFB2, PPT1, LONP2, ZNF316, TMEM181, MKNK1, PRDX2, SPECC1L, USP24, HNRNPA3, RAB4B-EGLN2, DBNDD1,
TOMM70, BLTP2, PCYT1A, AKNA, BKGD, NSFL1C, GINS2, COMMD9, TRG-AS1, HNRNPA0, SLX9, NCKAP1L, MIR4751, MRI1, MMP15, TOP3A, MAGT1, MBD3, TMX2, NACA, ZNF384, ALAD, MFGE8, MGAT3, CDT1,
VASP, PRR11, AP2B1, HOXB7, LARS2, CKS1B, CYTH3, PRKACA, TMEM33, TMEM259, TENT5C, FBXO16, GLYR1, MEGF8, UBFD1, PCYOX1, MTR, ATRN, KEL, SLC35E2B, ACVR2B, SNX18, RETREG3, RPTOR, DNAJC3,
TMEM276-ZFTRAF1, NAIF1, LRRC59, NRBP1, HSBP1, MBLAC2, PISD, SGPL1, P4HA2, C2CD2L, TMEM135, UBE2N, IRAK1, ULK3, PPP1R9B, SCAMP2, MICAL2, PMAIP1, LAPTM5, ERLIN1, CRTC3, CCNY, RAB1A, GNA12, RAC2,
PDGFA, DIP2B, ADAMTSL4, RNF40, LPAR2, ITPK1, PRSS21, NAT9, TIMCC, PRKCB, WIPF2, ADCY7, GPD2, SEC22C, OGDH, LZIC, LYN, RABL6, ZNF775, PRRC1, TAF13, ZYG11B, STAT2, SUMO3, FLOT2,
KDM5C, LTO1, FAF2, EXOSC8, DDB1, PDIA6, SPPL2B, MIDN, MOB3B, SNX12, SH3GL1, SERBP1, GLE1, REEP6, CAPRIN1, COMMD4, PLEKHA8, PSD4, PRNP, GLG1, BLOC1S5, AHDC1, ENSA, GCHFR, PEDS1,
CLCN7, HLA-E, SLC12A4, AMPD2, SLC31A1, MBOAT2, ITPKC, CLASP1, GRWD1, CTCFL, RFX1, TMEM245, CENPN, LDLRAP1, CTPS2, EXTL3, PPP2R5D, CACYBP, TMEM248, GTF3C5, DHCR7, TSPAN3, SLC20A1, DNM2, TFAM,
CACTIN, RPL22, KCTD21, FBXW2, BTK, KIF5A, UBN1, SMIM7, MEAK7, TXNDC12, TMEM63B, CSNK1A1, B4GALT2, FCHSD1, MFSD2B, ARMCX3, KLHL18, ARNT, HMGA1, KLC1, PAM16, UBBP4, RPP14, ARFRP1, UBR7,
ARMC6, CRK, CFD, XBP1, STK25, LPCAT1, SLC1A5, BAZ1B, PPP2R2A, HOXB4, P2RX4, DNMBP, PLCG1, AGPAT2, TPI1, KMT2A, ISY1-RAB43, SLC45A4, ANO10, PRXL2C, STC2, ANGPT1, ZNF24, ATP6V1B2, SMC4,
SESN2, SQSTM1, PROSER2-AS1, SREBF1, SORBS1, MICA, SNAPC2, SYNCRIP, AP3M1, NUCKS1, TXNIP, DESI1, KLF6, ISYNA1, ST3GAL2, MSRB1, VPS35, TRPV1, SPOP, NUP54, FADD, PIM1, MRPS25, B4GALT5, VAMP7,
CEP68, POM121, ELK1, RHOBTB3, GALNT2, DSN1, MYRF, SLC38A12, DBT, AGPAT3, PXMP4, MAD2L1BP, SEMA4C, TMEM9, CYTH1, NPLOC4, POMT1, KIAA0319L, PPME1, KDM2A, GIPC1, ILF2, BUB3, TGFBR3, NONO,
JMJD8, DDX3X, SIX5, ELOVL6, SGTA, NDRG1, CORO1C, PEA15, PIAS3, PDE4DIP, FLCN, ZNF37A, NCS1, ZBED10P, PGAP3, ELF4, WDR4, NCOR2, ELP3, PRXL2B, DCAF10, SOCS2, CYB561A3, ZNF397, SND1,
CNN2, TTL, SNX30, CLN6, RTL10, PSMC3IP, IRS2, MCM10, ALDH1B1, CTIF, RREB1, AGTRAP, SHC1, RALBP1, ZNF595, KDM4C, ZNF346, PIM2, ARFGAP3, SLC35A3, SPRY4, IGF2BP2, PHF21A, LMTK2, RNF126,
BRMS1, GSE1, FOXP1, STX16-NPEPL1, ATP6V0E2, MAP4K4, FGFRL1, YY1, FAABTP, NDE1, PRKAB2, PAICS, CMBL, DAZAP2, SFXN5, ATG12, APOBEC3C, VPS39, ADAMTS14, RHOT2, AQP3, PPFIA3, CCNI, PPP1R3B, SMURF1,
DCTD, SNHG15, EAF1, CDCP1, STX6, SLC8B1, IST1, MTSS2, EGR1, KIF13A, DNAJC24, CASP10, FAM117A, ADGRL1, GCC1, NEAT1, DPF2, CDC27, SMIM14, SEC16A, CALCOCO2, DNAJB1, COTL1, NFYA, TRIM65,
CERT1, ARHGAP39, CEP72, LDAF1, CTSA, SBNO1, SUDS3, ELP5, TIMM50, RPA1, PGRMC2, GATAD2A, RER1, RCC1, FEN1, SMPD4, GDE1, GNB4, ATXN7L3, TXNL4B, SLC35B2, UBE2R2, EDC3, CCNK, CENPB,
SART3, NDEL1, SLC39A13, LGALS8, FANCA, CDK2, CIAO1, KHSRP, CCNC, TCEANC2, IDH2, PITHD1, EPB41, HK2, PTMS, PEX5, BIN3, NFAT5, MICAL3, CD46, ATG4B, EIF4H, GHITM, FRMD8, SMARCA5,
FBXL18, SMG5, MAPK1, FCGR2A, IL17RA, NDRG3, RPUSD4, IRGQ, P4HA1, CHD2, ATP6V0A1, BLOC1S6, PCNP, LRRC57, PCSK9, AXIN1, HSDL2, MAPK1IP1L, STK11, DNAJB6, KCNH2, PTPN11, TSPAN4, HS1BP3, MRC2,
CPPED1, CRTAP, ENTPD6, MAVS, NOP14, PLBD2, FAXDC2, TMEM63A, SLC35F2, SERF2, PRKCA, CYBC1, KPNA6, FKRP, NF2, ZNF385A, NDUFS7, SPTY2D1, KCNK5, PSRC1, MED1, SEL1L, STEEP1, SLC46A1, PNMT,
DPY19L3, RNASEH1, STAT3, TCAIM, USP36, SLC6A6, ZMYND19, LRRC8E, FOXH1, MPHOSPH8, ATP8B2, JRK, SIN3B, TCAF1, TFE3, PAFAH1B2, CDK6, MIR3667HG, SOCS7, RFLNA, G6PD, YPEL5, FBXO6, ECHS1, PTGS1,
SEPTIN11, KREMEN1, ADD2, PPAN, SERINC5, MGAT5, KCTD5, KMT2D, RNF41, EXOSC2, KDM3B, RAB43, LANCL1, KATNAL1, DELE1, CERS2, ARPP19, GATAD1, EIF2AK2, PPAN-P2RY11, TLE5, SLC29A2, SRSF3, SNX11, CHLSN,
TM9SF4, FOXJ3, SYNJ2, ANKS1A, INAFM2, PARN, IBA57, TNKS, GTF2A1, UBXN10, CNOT6, TGIF2, TMEM268, USP49, CPSF4, OXSR1, RNF144A, FAM3A, TIPE1, TMOD1, GOPC, JPT2, ZNF263, DPH2, SLC30A6,
SMARCA2, ZNF589, FAM53B, FKBP1A, PRKAG1, SYNGR2, PDRG1, TSC22D1, TMEM214, LRRC14, DENND4B, NLN, FKBP9, SFT2D3, HMBOX1, DDX17, MCRIP1, TRANK1, COX7A2L, POFUT4, ZDHHC3, CELF1, MRPL30, GNB1, GPAT4,
FOXO4, SSR3, ADGRE5, CD68, RAB6B, SCMH1, YME1L1, RBM27, AHCY, CCDC93, INAFM1, HILPDA, SNX33, TMEM242, KIAA0513, PHB1, PACSIN2, SPCS3, NT5C3A, RBM14-RBM4, TRAPPC3, SOCS3, TOR3A, TGM2, PSME3IP1,
ATP11A, TRAFD1, SPATA2L, CALM3, PDXP, CFLAR, GPSM1, AMOTL1, CLCN3, PBX2, RPL22L1, CHMP1A, TP53INP2, RNMT, ZNF552, BAZ2A, VPS26C, HNRNPUL2, ARHGEF18, SLC38A7, DGCR6L, NAT10, PPP1CA, NAA30, CEBPG,
SGO1, EARS2, MAP1LC3B, MTURN, TMEM273, RASSF3, ASAH1, SCAMP4, VAMP3, FAM168B, RBBP4, IER2, POLR1HASP, FHL3, AP5S1, ZNF326, KDELR2, METTL16, FEM1A, HSPG2, SIN3A, EEF1AKMT3, PLEKHB2, DTD2, SERINC1,
NIPSNAP1, GNA11, TICRR, ENDOD1, H2AC6, UPF1, MTMR3, SPRYD7, KPNA4, TAOK2, CISH, CLSTN1, RPL28, OTUD7B, ATXN7L3B, SCAF11, UQCR11, TAX1BP3, WWP2, MLXIP, SCOC, CTDSPL2, NATD1, NBR1, NAPA,
DAPK3, DNAJC21, EEIG2, PLD1, TNFRSF10B, MRPL19, LETM1, SCYL2, ERN1, SNU13, TPRN, IPO8, JUP, MOCS2, EIF5, PLXNA1, E2F2, THOC5, NT5C2, AIF1L, RNF157, ANAPC16, APOL6, PLEC, GXYLT1,
DNAJB12, UCP2, RBAK-RBAKDN, BAP1, ORC2, PUS7L, MYADM, ASAP3, SUPT16H, RNPS1, SMIM29, TMED9, RPRD1B, PHF5A, CLCN6, PIM3, XPO7, ABHD2, LSG1, MARCHF8, SETD5, CASP8, HMGCL, CDC42BPG, C1orf198,
TRIB3, TTYH2, PEX14, UBE2D3, ARRB1, ALG3, GAB2, MOB3A, KIF21B, TBC1D24, ZFP36L2, LINC00847, PDXK, HELLS, SDHAF1, MCL1, CTNNBIP1, RCL1, PTPN7, SZRD1, ITFG2, EIF5A, PRR13, ZNF562, TRPM7,
AKT2, SMG1, EHD2, GATA2-AS1, GNPNAT1, FCF1, PNMA8A, GAS5, GOLGA3, FGD5-AS1, TNFRSF1B, ATP2B4, LCP1, TBC1D10B, RAB5B, NLE1, RIPOR3, LINC02693, CCDC85C, STRN4, NUP155, PPM1H, TOR1AIP1, MIR1244-1, DUSP13B,
LSM14B, PLAU, SLC35D4, HOXB9, DUSP3, STAR, CDC34, SMARCD2, CBLL1, MCFD2, ARPC4-TTLL3, C11orf58, ATXN2L, TMEM87A, FAM217B, PROB1, CD55, XPO4, PEX19, SCARB2, TRMT61A, TUFT1, FN3KRP, PEDS1-UBE2V1, ASH2L,
SRCAP, COG8, SORD, MLLT1, ACBD4, KHNYN, FMC1-LUC7L2, MAFG, SARS1, RPS6KA3, DCAKD, TLK2, DCAF11, BBC3, PSPH, SPOUT1, RALB, VWA8, ABCC1, XTBD1, POLE3, NECAP1, FBXO31, MTRES1, MED15,
GAN, RPS9, VPS53, STRN, SLC39A11, NUDT3, IER5, MAPRE1, DENND6A, FSCN3, SPAG9, NSD1, MAPRE2, TAB1, FGFR3, PTPA, NPRL3, SLC37A4, VHL, MVB12A, USP5, SBNO2, WARS1, PGM3, RNGTT,
SPTB, CRCP, GALNT6, RTF1, PPP6R3, CASP2, UBXN6, IRAK4, TRIM27, MTG2, LYSMD1, MDM2, BICD2, HAUS2, RASSF1, RBM33-DT, NFATC3, EXOC3L2, COLGALT1, METTL2A, GCN1, AP5Z1, PLXNB3-AS1, SEL1L3, MARCHF6,
AFMID, EEF2K, DNAJB14, DHDDS, ABI2, SNAI1, CEBPZOS, WDR26, BCL2L13, LIG3, THAP9-AS1, BHLHE40, NICN1, POLR1E, CSNK1D, CIT, NAA60, HPCAL1, KSR1, RPS10-NUDT3, AK2, SRFBP1, SMG9, YIPF6, MKRN2,
MLLT6, CBX7, INPP5A, PEX26, KLHDC8B, DERL1, FGF11, IRF1, SET, ACVR1B, CDR2L, SLC7A6, VTA1, PNPO, FAM219A, CENPL, ARFGAP1, DCP1A, TIMELESS, AKAP19, NOC2L, DOHH, SNHG33, HM13, PKP3,
MED18, UBE2L3, RBM8A, HK1, PTTG1IP, OSBP2, GYPC, MTA2, CHMP6, GOLPH3L, IGFL2-AS1, PYCR1, RAB10, ATF7, ARID3A, SNX8, KIFC3, PEAR1, MDH2, FZR1, RNF10, RINL, OPA1, MIEF1, SKP2,
TMEM164, GPN2, CAB39, DNAJC9, PLXND1, PYGB, HYOU1, SDHC, FADS1, RYBP, CIAO3, CCDC97, BPGM, ZNF160, EMD, ESYT1, VAMP8, TPCN1, AKT1, PIGT, SLC35F6, KIAA1191, ARPC5L, SUFU, KAT5,
GGA1, LYRM2, DHX8, FBRSL1, XPR1, MED8, HES6, INPPL1, FAM78A, DYRK1A, CENPO, NOCT, HNRNPAB, SIKE1, SNX27, NQO1, MOB3C, TNIK, ARMC10, Y_RNA, LMNA, TNFAIP2, KMT5A, SLC39A7, CHTF8,
ZNF740, LRRC20, SMYD4, CRKL, TANGO2, ALDH4A1, DYNLL2, SLC25A11, BBS1, ZDHHC18, WDR5, MAML1, ETF1, PDF, BRI3BP, TXNDC5, GIT1, SINHCAF, PAGR1, LIN7C, NUP43, BOLA3-DT, TMUB1, STK40, UBE2E1,
SLC7A6OS, PHLDB1, CTDSP2, SAE1, TRIP12, ECI1, RAB8A, TRABD, MAPKAPK3, POLR1G, MTMR1, HMGN4, SRGAP2, PML, NUP62, AGO2, TMEM106B, MAK16, ASF1B, TTLL4, RAB29, NUDT16L1, RAB5A, PFDN1, TTC9C,
USP47, MTRFR, NDUFC2-KCTD14, MTFP1, MROH7-TTC4, ERVK3-1, PJA2, PLEKHA2, SMIM10, KIF1B, PTCD3, KLF16, STX17, TSTD2, CASC3, ZNF254, FRAT2, DNASE2, GNE, BIRC5, MUL1, SIRAL2, VMA21, CCDC69, CTDSPL,
FADS2, FZD5, HIF1AN, ZFAS1, XPO5, GOLGA7, ARL15, PHF12, RBBP5, UBALD2, ZNF146, CAMK2G, SUPT6H, NDUFC2, CENPA, LY6E, GUCD1, ARHGAP1, MAP2K7, MECP2, SMAD3, CDC5L, TRPC4AP, PPIL1, HIRA,
SMARCB1, ACTG1, RNF168, RAD50, GNPDA1, TRAPPC6A, SLC43A3, AGPAT4, RNF216P1, MAF1, GIGYF2, TTC1, IL10RA, AP1S1, NFE2L1, GALNT10, ACTR2, TMUB2, CPLANE2, PANK3, DNAJA3, ANKRD52, PTDSS1, YKT6, STOML1,
RTN3, TM9SF3, PITPNA, UBE2G2, WDR55, TOMM40, EMC3, CYB5B, SEC24C, PHC2, HIP1, MAFF, IRAK2, HSDL1, SEC31A, DUS4L-BCAP29, KLHL36, DENND1A, ANKRD11, SRC, SDE2, ARHGDIA, LAMTOR1, UBE2Z, TMEM43,
GINS1, RMND5A, PLD5P1, FBXL20, MCM4, WDR45B, LDB1, GM2A, KCTD2, ATP6V0E1, ZZZ3, RNY3P15, CYB5R3, MCAM, HCFC1, DFFA, CNP, ASB6, EXOC7, KPNB1, CXCL8, GARRE1, CDKN1A, PPT2-EGFL8, TRIM41,
SH3BP5, TMED4, DIAPH1, RABGEF1P1, OAZ2, NDUFB5, SEPTIN9, NIBAN2, FAM20B, SLC39A9, NACC1, SMG7, CDC42SE1, PRKAB1, ULK1, ZDHHC24, KLHDC3, NOP9, FKBP5, SLC7A1, MSN, AP1M1, PXN, PPIL2, DDIT3,
MED9, CD82, LLGL1, GPBP1L1, ATP2A3, CHERP, RBM28, AK4, SIRT7, TMEM265, CYCS, ATG13, TERF2, KCTD11, PIMREG, SLC50A1, OSTC, SPR, STYX, MRPS27, MARK4, RHBDD2, LMAN1, CCND2, ESYT2,
BACH1, DVL1, TSPAN17, ANO8, HINT3, BNIP1, ETV5, RFNG, HECTD4, DIABLO, SERTAD1, TMED3, ZNF215, TSR2, MGRN1, CRACR2A, ATF3, CLPTM1, DERPC, ALDH1L2, MON1B, PPP2R1A, NUDCD3, FANCE, ITM2C,
MRPS35, SLC4A1, NECAB3, PRELID3A, ZBTB40, ATPAF1, CCND1, ARLN, MAP4, NKAPD1, PTMA, TWNK, ST3GAL1, ARF3, G3BP2, ACIN1, GORASP1, PTPN1, RAB11FIP5, NDUFA6, ACAP2, BRWD3, ARL4A, GLB1L2, ATG5,
SNHG32, P4HB, PRDM10, HDAC7, DLG4, VCF1, LINC00923, PUSL1, PIAS4, TBKBP1, CCSAP, BAK1, TSPAN31, MLEC, PHF2, JADE3, ZNF687, PPP1R18, ZNF175, LUC7L2, SIRT6, RAC3, MPRIP, RHBDD1, DCTN4,
LYRM4, CDK10, PLPPR2, GDI2, PAQR8, APOOL, BRF1, DHRS3, NRARP, RNF220, OCRL, TNXB, DMWD, GYPE, USP40, CD81, TLE3, C1orf159, XPOT, QSOX2, LUZP1, FLNC, ADGRD1, PIGS, DHX37,
LEPR, RBFOX2, WNK1, AGPAT1, DUSP22, JADE1, API5, APOBEC3F, MAPK9, DCAF16, RRN3, MAP1B, TTC4, SLC12A7, UBE4B, EFHD2, ZMYM4, SEC61A1, WDR83OS, POGK, ARFGAP2, TNIP1, DNAJC6, CLIC1, SEC14L1,
XRCC5, NT5DC3, LITAF, PGAP2, CREG1, MAEA, CSNK2A1, C9orf78, SACK1A, PTGES3L, SKA1, SELENOW, SLC66A2, TRIB2, ATF6B, MRPL49, AACS, FHIP2B, SLC39A10, CSNK2A2, KCTD15, SMARCD1, KCTD10, CHD4, RNF216,
TTC38, RNPEPL1, SMARCC2, ANKRD54, ADD1, SFT2D2, SMU1, MTPN, ATG10, NAT14, RNF24, ARIH2, UBE2K, NGRN, BTG2, C22orf39, KLF10, TEX264, ERGIC1, DLST, TAF1, MADD, SACK1G, STAT5A, SYAP1,
HAPSTR1, SDC4, AFAP1-AS1, PNKD, PLA2G12A, PPP6R1, TTC31, FBXO17, CPT1A, HSPA4L, BPNT2, AMMECR1L, RAE1, ARPC4, TAPT1, UBQLN1, NOL9, SLC25A22, TMSB10, PRPF19, ASIC4, TMEM98, TMBIM1, LARS1, GFPT1,
DHX35, EIF4EBP1, RXRB, ZC3H3, CEP85, MAFK, DCTN5, RIPK1, DCAF1, GTF2F1, MEX3A, ATAD3A, UBOX5, FAM234A, SS18, MOB1A, HDLBP, SRD5A1, PI4K2A, DDX19A, LYRM7, NR2C2AP, OTULIN, UNG, UHMK1,
TSLIG3B, TRIM11, PAPOLG, GOSR1, HDHD2, BCAP29, TRAPPC2, HMGCS1, CNPPD1, AFG3L2, FRRS1, KLHL12, SGSM2, CTSD, PCF11, ERF, MPI, SLC2A3, CNDP2, TRAF2, POLR3D, PPTC7, SDHAF2, ZWINT, ATF7IP,
SPN, TRMT2B, YIPF4, RABEP1, AFF4, BLMH, KAT8, MCUR1, EIF1AD, ACTN4, USP14, RPS6KB1, MED22, STAT6, COX18, BBX, GPSM3, SRSF1, TSLIG3C, SH3BGRL2, SMC1A, FLNB, TK2, POLR2E, GCLM,
CNOT8, WDR13, TIMM10B, OPA3, MVP, ALDH18A1, SF3B5, DGCR2, SLC43A2, DNM1L, GRB2, GTF3C4, PSME3, PLAGL2, SCD, GET4, CHST2, KCTD20, NEMP1, SACK1H, SAMHD1, ARPIN-AP3S2, KIF1C, PPIA, RXRA,
CC2D1A, PIP5K1C, MAN1A2, TAGLN2, SCARNA9, DHCR24, SLC25A37, DUSP7, TESMIN, SMARCC1, XRN1, SPDYA, ZNF726, FARP2, CLTC, IER3IP1, GATD1, LDAH, DUSP13A, PBXIP1, COPS7B, FKBP4, CBX3, MCM2, PRSS8,
XKR3, BLOC1S5-TXNDC5, SDHD, NRAS, LTBR, ADAM17, SLC48A1, GOLGA2, RSBN1, KCNE3, MORN1, ARF1, ZNF496, CLUH, CCDC32, JOSD1, RAB11FIP1, UFM1, MNMIP1, RANBP10, LIMS1, ACLY, PTGFRN, TNS1, CS,
EIF4EBP2, PPM1F, ANP32A, KLF13, TMPO, PMPCA, FOXO3, PHF19, GNAL, DLGAP4, SUPT4H1, ZNF746, SDC3, DES, UBA52, BRAP, SPTLC2, INPP5B, FAM209A, DSTYK, PSMD3, AMD1, PTPRJ, ZNF512, IQSEC2,
ORAI2, ILF3, SKA2, SDF4, TMEM263, HTD2, LINC00958, BRD4, CALM1, RBM3, LSS, AP5B1, KCNJ15, XPO6, UROD, NFE4, RAB2B, PCYOX1L, IFNAR1, HSPA4, ORC5, GTF2E2, BTRC, AP1G1, TFAP4,
UBE2H, AP3M2, PPHLN1, SMIM3, TSPAN14, ACTR1B, GPT2, WDR82, ATP6V1E1, HMGB1, SLC35H1, PHETA1, PDPR, AJUBA, LRRC58, PHF1, NAA50, EIF3I, ATP6V0C, OAZ1, FMNL3, SLC1A4, DKKL1, SSR2, PTPN9,
ITGA5, NHSL3, DOK4, BFAR, PIP4K2C, MFN2, ATF4, EMC1, STX5, PPM1K, ARHGAP35, CCT6A, DDX42, HOXB2, HDGF, DHTKD1, CASTOR2, GOT1, CDC37, CLDN15, FAM168A, PTK2B, B4GALT1, RAB24, DFFB,
CD151, P2RX1, CLIC4, ANKRD27, MCM6, MYDGF, MRTFA, GAPVD1, SLC7A5, STMN3, TMEM41A, DNAAF10, TMEM18, SLC35A4, PGPEP1, UBE2G1, RNF187, CBY1, B3GALT1-AS1, TAB3, TOX4, TK1, PEF1, MYH9, TMEM87B,
RANGAP1, HMCES, ITPRIP, PDIA3, RBM38, TRIM44, ABHD12, AMBRA1, RAB21, EFNA1, PIP4P1, MRFAP1, LPCAT3, PLIN3, MYD88, BNIP3, TM4SF19-DYNLT2B, NUMA1, RSAD1, VAPA, GRPEL1, FOXRED2, KIF2C, SPG7, ZBED6,
DBNL, FBXW11, HDAC11, GLIPR2, LARP1, CTDSP1, LAMP2, TAL1, ERMAP, FAM131A, TAF8, HSP90AA1, MSL1, REXO4, UCK2, ACACA, SYNGR1, PREB, MSI2, SORT1, HEIH, SLC25A38, SLC2A4RG, CSK, ZNF444,
GNB1L, CCDC174, PSAP, C6orf89, CMTR1, ARL8B, ATF6, NOM1, MICALL1, DUXAP9, DDR1, RAB14, OTUD5, TOMM20, ARRDC4, TMED10, ARL8A, SLC25A10, SCARB1, TNFRSF10A, APOL1, NEK9, ZNF3, SHISA5, PGRMC1,
PFKFB4, HIGD1A, NIBAN1, UBAC1, TMEM109, ELAPOR2, EHD1, MAPKAPK2, SEMA7A, HACD3, ALDH1A2, MZF1-AS1, WASF2, GMIP, TOMM40L, DMBX1, ADPRS, TDRKH, PA2G4, ERO1A, CSNK1E, PLOD1, FAM114A1, PTBP1, EZH1,
ADIPOR2, BCL7A, SEPTIN5, CRY2, BLTP3A, SREBF2, MAX, MYH10, PCBP4
